Organism: Rattus norvegicus
Source: miEAA, KEGG mature

microRNAs (6):
- rno-miR-212-3p
- rno-miR-132-3p
- rno-miR-34a-5p
- rno-miR-290
- rno-miR-93-5p
- rno-miR-292-5p

microRNA set: Drug metabolism - other enzymes
